gga-miR-19a-5p
Gallus gallus, miRDB v6.0

Method: targets predicted by MirTarget, scored from 50 to 100; a score above 80 is most likely real

Predicted targets, score 80 to 90 (90):
- ABCG1 (ATP binding cassette subfamily G member 1)
- ADD3 (adducin 3 (gamma))
- ARNTL (aryl hydrocarbon receptor nuclear translocator like)
- ATF7IP (activating transcription factor 7 interacting protein)
- ATG4A (autophagy related 4A cysteine peptidase)
- BICC1 (BicC family RNA binding protein 1)
- BUD13 (BUD13 homolog)
- C10orf71 (C10orf71 homolog)
- CALCA (calcitonin)
- CAST (calpastatin)
- CDCA7L (cell division cycle associated 7 like)
- CEP120 (centrosomal protein 120)
- CFLAR (CASP8 and FADD like apoptosis regulator)
- CHL1 (cell adhesion molecule L1 like)
- CHMP3 (charged multivesicular body protein 3)
- CHMP7 (charged multivesicular body protein 7)
- CLCN1 (chloride voltage-gated channel 1)
- CMTM7 (CKLF like MARVEL transmembrane domain containing 7)
- CNTNAP5 (contactin associated protein 5)
- CP (ceruloplasmin)
- CSMD1 (CUB and Sushi multiple domains 1)
- DACT2 (dishevelled binding antagonist of beta catenin 2)
- DIO1 (deiodinase, iodothyronine type I)
- EIF2B2 (eukaryotic translation initiation factor 2B subunit beta)
- ELAVL4 (ELAV like RNA binding protein 4)
- FAM228 (family with sequence similarity 228)
- FLRT2 (fibronectin leucine rich transmembrane protein 2)
- FLRT3 (fibronectin leucine rich transmembrane protein 3)
- FYB1 (FYN binding protein 1)
- GABRG1 (gamma-aminobutyric acid type A receptor gamma1 subunit)
- GLS2 (glutaminase 2)
- GNAQ (G protein subunit alpha q)
- GPR39 (G protein-coupled receptor 39)
- GSK3A (glycogen synthase kinase 3 alpha)
- HDGFRP3 (hepatoma-derived growth factor, related protein 3)
- HECW1 (HECT, C2 and WW domain containing E3 ubiquitin protein ligase 1)
- HOMER1 (homer scaffolding protein 1)
- HRH3 (histamine receptor H3)
- KCNT2 (potassium sodium-activated channel subfamily T member 2)
- KIAA0232 (KIAA0232)
- KIF26B (kinesin family member 26B)
- KLHL15 (kelch like protein 15)
- LARGE1 (LARGE xylosyl- and glucuronyltransferase 1)
- LOC121106434 (thymic stromal cotransporter homolog)
- LPP (LIM domain containing preferred translocation partner in lipoma)
- LRRC2 (leucine rich repeat containing 2)
- MKX (mohawk homeobox)
- MYPN (myopalladin)
- NCF4 (neutrophil cytosolic factor 4)
- NCOA3 (nuclear receptor coactivator 3)
- NR2E1 (nuclear receptor subfamily 2 group E member 1)
- NSUN3 (NOP2/Sun RNA methyltransferase family member 3)
- PDZRN4 (PDZ domain containing ring finger 4)
- PHF20 (PHD finger protein 20)
- PHF3 (PHD finger protein 3)
- PLCB4 (phospholipase C beta 4)
- PMPCA (peptidase, mitochondrial processing alpha subunit)
- POU2F1 (POU class 2 homeobox 1)
- PTDSS2 (phosphatidylserine synthase 2)
- QRSL1 (glutaminyl-tRNA amidotransferase subunit QRSL1)
- RAC1 (ras-related C3 botulinum toxin substrate 1 (rho family, small GTP binding protein Rac1))
- RALGPS2 (Ral GEF with PH domain and SH3 binding motif 2)
- RASGEF1A (RasGEF domain family member 1A)
- RBMS3 (RNA binding motif single stranded interacting protein 3)
- RORA (RAR related orphan receptor A)
- RSPO1 (R-spondin 1)
- SCN8A (sodium voltage-gated channel alpha subunit 8)
- SLC2A13 (solute carrier family 2 member 13)
- SLC46A3 (solute carrier family 46 member 3)
- SLITRK5 (SLIT and NTRK like family member 5)
- SNX10 (sorting nexin 10)
- SP1 (Sp1 transcription factor)
- SPATA17 (spermatogenesis associated 17)
- STXBP5 (syntaxin binding protein 5)
- SVOPL (SVOP like)
- TCF3 (transcription factor 3)
- TET2 (tet methylcytosine dioxygenase 2)
- TIAM1 (T-cell lymphoma invasion and metastasis 1)
- TPP2 (tripeptidyl peptidase 2)
- TRMT6 (tRNA methyltransferase 6)
- TRMU (tRNA 5-methylaminomethyl-2-thiouridylate methyltransferase)
- TTBK2 (tau tubulin kinase 2)
- UBE2R2L (ubiquitin conjugating enzyme E2 R2)
- UFL1 (UFM1 specific ligase 1)
- UST (uronyl 2-sulfotransferase)
- VGLL4 (vestigial like family member 4)
- VSTM2A (V-set and transmembrane domain containing 2A)
- WSB1 (WD repeat and SOCS box containing 1)
- ZBTB7C (zinc finger and BTB domain containing 7C)
- ZDHHC2 (zinc finger DHHC-type containing 2)

Predicted targets, score 90 to 100 (29):
PCASP1, NUDT19, FAM120C, GATA4, P2RX5, TESK2, CHAC2, ST8SIA5, ABCC1, CDKAL1, EIF4G3, AMPH, CACNA2D1, XKR6, ONECUT2, CREB1, IL6, JPH3, URM1, MEX3A, ANGPTL7, TEAD1, AGFG1, IKZF5, CAMK1D,
MPP7, SLITRK4, NRXN1, EMP1

Transcript models since retired from RefSeq, score 80 or more (109):
XM_003642612 XM_004935896 XM_004938382 XM_004940455 XM_004941095 XM_004941096 XM_004942018 XM_004944816 XM_004947083 XM_004947756 XM_004947757 XM_004949031 XM_015276224 XM_015276512 XM_015276513 XM_015276514 XM_015277334 XM_015277337 XM_015277341 XM_015277342 XM_015278017 XM_015278020 XM_015278325 XM_015278887 XM_015278888
XM_015278889 XM_015280621 XM_015281283 XM_015281617 XM_015281619 XM_015281620 XM_015281621 XM_015282045 XM_015283483 XM_015283485 XM_015283631 XM_015283741 XM_015283742 XM_015283993 XM_015284279 XM_015284687 XM_015284688 XM_015284689 XM_015284690 XM_015284847 XM_015284848 XM_015284849 XM_015284850 XM_015284851 XM_015284853
XM_015284948 XM_015284958 XM_015284968 XM_015285042 XM_015285145 XM_015285351 XM_015285356 XM_015286008 XM_015286330 XM_015286331 XM_015286333 XM_015286335 XM_015286976 XM_015286977 XM_015287275 XM_015287276 XM_015287278 XM_015287280 XM_015287281 XM_015287388 XM_015287964 XM_015289372 XM_015289373 XM_015289425 XM_015289820
XM_015289830 XM_015290559 XM_015291435 XM_015291436 XM_015291438 XM_015291439 XM_015291440 XM_015293214 XM_015293216 XM_015293918 XM_015294037 XM_015295887 XM_015295906 XM_015296268 XM_015296272 XM_015296273 XM_015296276 XM_015297543 XM_015297545 XM_015297546 XM_015298020 XM_015298021 XM_015298022 XM_015298023 XM_015298024
XM_015298025 XM_015298026 XM_015298027 XM_015299657 XM_416699 XM_418870 XM_421290 XM_421655 XM_429188
